Organism: Homo sapiens
Source: Probes & Drugs

Targets (7):
- OPRK1 (opioid receptor kappa 1): cellular pActivity 5.7
- KLF5 (KLF transcription factor 5): cellular pActivity 5.45
- PKM (pyruvate kinase M1/2): biochemical pActivity 4.85
- PHKA2 (phosphorylase kinase regulatory subunit alpha 2): biochemical pActivity 4.55
- RAB9A (RAB9A, member RAS oncogene family): biochemical pActivity 6.2
- RORC (RAR related orphan receptor C): biochemical pActivity 5.52
- NPC1 (NPC intracellular cholesterol transporter 1): biochemical pActivity 6.25

Compound: PD216730
